SLC35F5
Homo sapiens, miEAA, NPInter precursor

microRNAs (6):
hsa-mir-421, hsa-mir-448, hsa-mir-196a-2, hsa-mir-6838, hsa-mir-6766, hsa-mir-98
